Disease: spermatogenic failure 33
Species: Homo sapiens
Database: Rat Genome Database disease ontology annotations
Description: A spermatogenic failure characterized by multiple morphologic abnormalities of the flagella resulting in immotile spermatozoa and infertility that has material basis in homozygous or compound heterozygous mutation in the WDR66 gene on chromosome 12q24.31.
Identifier: DOID:0111915
Synonyms: CFAP251-RELATED CONDITION; SPGF33
Parent terms: is a autosomal recessive disease; is a spermatogenic failure
Evidence codes: IAGP association of genotype and phenotype

Genes annotated directly (1):
- CFAP251 (cilia and flagella associated protein 251): IAGP from ClinVar; IAGP from OMIM; IAGP from ClinVar PMID:25741868; 1 more
